Organism: Mus musculus
Source: Gene Ontology annotations
Aspect: biological process
Evidence codes: IBA biological aspect of ancestor; IDA direct assay; IEA electronic annotation; IMP mutant phenotype; ISO sequence orthology; ISS sequence or structural similarity

Genes annotated directly (13):
- Bin2 (bridging integrator 2): involved in, ISS; IBA; ISO
- Cavin2 (caveolae associated 2): involved in, ISS; IEA; ISO
- Ehd2 (EH-domain containing 2): involved in, IDA PMID:24508342
- Fnbp1l (formin binding protein 1-like): involved in, IBA; ISO
- Micall1 (microtubule associated monooxygenase, calponin and LIM domain containing -like 1): involved in, ISS; IEA; ISO
- Pacsin1 (protein kinase C and casein kinase substrate in neurons 1): involved in, IMP PMID:20404169; IEA; IBA; ISO
- Pacsin2 (protein kinase C and casein kinase substrate in neurons 2): involved in, IMP PMID:20188097; IEA; IBA; ISO
- Pacsin3 (protein kinase C and casein kinase substrate in neurons 3): involved in, IDA PMID:22573331; IBA; IEA; ISO
- Sgip1 (SH3-domain GRB2-like (endophilin) interacting protein 1): acts upstream of or within, IDA PMID:17626015
- Snx33 (sorting nexin 33): involved in, ISS; IBA; IEA; ISO
- Snx9 (sorting nexin 9): involved in, IBA; IEA; ISO
- Wasl (WASP like actin nucleation promoting factor): involved in, ISO
- Whamm (WAS protein homolog associated with actin, golgi membranes and microtubules): involved in, ISS; IEA; ISO

Genes annotated directly: involved in, IBA (4):
Bin3, Fnbp1, Snx18, Trip10

GO term: plasma membrane tubulation
A membrane tubulation process occurring in a plasma membrane.
Identifier: GO:0097320
Parent terms: is a plasma membrane organization
